# Cell line expression cluster 32: Non-specific - Cell proliferation

Organism: Homo sapiens
Source: Human Protein Atlas

Genes (121):
ABHD12B, ADRA2C, AXIN2, BAMBI, BMP4, BRD7, C22orf31, C6orf15, C9orf72, CABS1, CACNA1E, CFAP92, CILK1, DCDC2C, DEFA5, DNAH12, DPYSL3, ENTPD8, ERICH2, ERVMER34-1, FAHD2B, FASLG, FGF3, FGF4, FGFRL1,
FOXQ1, FPR3, FREM2, GABRA3, GAD1, GGH, GPR155, GTF2IRD1, HAO2, HNRNPLL, HOXA11, HOXA7, HSDL1, HUNK, IL17RD, IRAK1BP1, KCNE3, KCNJ10, KDM7A, KITLG, KREMEN1, KRT35, KRT39, KRT74, KRTAP3-2,
KRTAP5-6, LARGE2, LCLAT1, LENG1, LGALSL, LRRC49, LRRTM1, MANSC4, MGAT5, MSX1, MYH7B, NBPF26, NKD1, NKD2, NODAL, NOTUM, NPFFR1, NRAP, NSMF, NXPH3, OR4A16, OTOP1, PCDH19, PDE8B, PLA2G2E,
PLA2G4D, PRB4, PRR20A, PRR20B, PRR20C, PRR20D, PRR20E, PRR9, PTK7, PTPRE, PTPRO, RASL10B, RBP1, RELL1, RNF217, ROCK2, RTKN2, SEC14L5, SGPL1, SHH, SLC16A10, SLC1A5, SLC2A8, SLC36A2, SLC9A2,
SLC9A4, SMIM38, SMR3A, SNTB1, SORBS1, SOX2, SP7, SPTBN5, STRIT1, TPD52L1, TRIM48, TRIM49B, UGT1A4, UGT1A5, ULBP3, VSNL1, VWA2, WFS1, WIF1, ZNF503, ZNRF3
